Organism: Schizosaccharomyces pombe
Source: Gene Ontology annotations
Aspect: molecular function
Evidence codes: IBA biological aspect of ancestor; IGI genetic interaction; IMP mutant phenotype

Genes annotated directly (2):
- itr1 (myo-inositol transmembrane transporter Itr1): enables, IBA
- itr2 (plasma membrane myo-inositol transmembrane transporter): enables, IGI with itr1 PMID:9560432; IMP PMID:9560432; IBA

GO term: myo-inositol:proton symporter activity
Enables the transfer of a solute or solutes from one side of a membrane to the other according to the reaction: myo-inositol(out) + H+(out) = myo-inositol(in) + H+(in).
Identifier: GO:0005366
Synonyms: myo-inositol:hydrogen symporter activity
Parent terms: is a myo-inositol transmembrane transporter activity; is a solute:proton symporter activity
